# GOBP_REGULATION_OF_ODONTOGENESIS

Organism: Homo sapiens
Source: MSigDB 2026.2.Hs, GO biological process

regulation of odontogenesis

Members (6):
- APCDD1 (APC down-regulated 1)
- BMP2 (bone morphogenetic protein 2)
- CD34 (CD34 molecule)
- EDN1 (endothelin 1)
- MSX1 (msh homeobox 1)
- SHH (sonic hedgehog signaling molecule)

Exact source: GO:0042481
